glycine N-choloyltransferase activity
Macaca mulatta, Gene Ontology annotations

Catalysis of the reaction: choloyl-CoA + glycine = CoA + glycocholate.

Identifier: GO:0047963
Parent terms: is a acyltransferase activity, transferring groups other than amino-acyl groups
Aspect: molecular function
Evidence codes: IEA electronic annotation

Genes annotated directly (1):
- BAAT (bile acid-CoA:amino acid N-acyltransferase): enables, IEA
